# U6 2'-O-snRNA methylation

Organism: Macaca mulatta
Source: Gene Ontology annotations
Aspect: biological process
Evidence codes: IEA electronic annotation

The posttranscriptional addition a methyl group to the 2'-oxygen atom of a nucleotide residue in an U6 snRNA molecule.

Genes annotated directly (1):
- LARP7 (La ribonucleoprotein 7, transcriptional regulator): involved in, IEA

Identifier: GO:1990438
Parent terms: is a snRNA 2'-O-methylation
